Set: PMC7417338-Table 1.xlsx-Sheet1-AHR AHR
Species: Homo sapiens
Database: Enrichr library Rummagene transcription factors
Study: PMC7417338
Set type: gene sets mined from supplementary tables of open-access papers
Resource: https://rummagene.com/

Genes (29):
- AHR (aryl hydrocarbon receptor)
- CCR6 (C-C motif chemokine receptor 6)
- CD86 (CD86 molecule)
- CTLA4 (cytotoxic T-lymphocyte associated protein 4)
- CYP2E1 (cytochrome P450 family 2 subfamily E member 1)
- DDR1 (discoidin domain receptor tyrosine kinase 1)
- DNMT1 (DNA methyltransferase 1)
- DOK7 (docking protein 7)
- FOXP3 (forkhead box P3)
- IFNG (interferon gamma)
- IL10RA (interleukin 10 receptor subunit alpha)
- IL21R (interleukin 21 receptor)
- IRF7 (interferon regulatory factor 7)
- LMO4 (LIM domain only 4)
- LTBR (lymphotoxin beta receptor)
- MAP3K5 (mitogen-activated protein kinase kinase kinase 5)
- MX1 (MX dynamin like GTPase 1)
- MX2 (MX dynamin like GTPase 2)
- PDCD5 (programmed cell death 5)
- PDGFA (platelet derived growth factor subunit A)
- PRDM16 (PR/SET domain 16)
- PTEN (phosphatase and tensin homolog)
- RNF5 (ring finger protein 5)
- RSAD2 (radical S-adenosyl methionine domain containing 2)
- S100A6 (S100 calcium binding protein A6)
- SFRP1 (secreted frizzled related protein 1)
- TNFRSF25 (TNF receptor superfamily member 25)
- USP18 (ubiquitin specific peptidase 18)
- USP41P (ubiquitin specific peptidase 41, pseudogene)
